Factor: MAX (MYC associated transcriptional regulator X) (part 10 of 10)
Species: Homo sapiens
Database: GTRD 20.06
Method: at least one ChIP-seq meta-cluster of the factor in the promoter, -1000 to +100 bp from the transcription start site

Bound genes, continued:
TENT4A, LOC100420247, ALG6, AMZ1, FGF8, NAP1L1, FGFBP2, WDCP, R3HCC1L, PTN, CASD1, AC084876.1, ILKAP, NXPH4, AKNAD1, ENSG00000279883, ENSG00000227036, CHRNB1, RARS1, AC245519.2, ENSG00000260584, ENSG00000282381, AC002094.4, BOLA3-DT, RPL29,
BDH1, HIP1R, ENSG00000269680, PARP3, CNIH1, SLC16A13, ENSG00000259088, AL161938.1, RNVU1-19, PTPN14, JAK3, TBC1D14, TRAM2, RNFT1-DT, RPSA, CPEB1-AS1, ZNF266, CCDC137P1, CD300A, STEAP2, CTSA, ENSG00000224666, UBE2C, RN7SL521P, APOL1,
SAYSD1, SIT1, ENSG00000239926, LINC01107, ENSG00000244153, UBE2L5, ENSG00000259215, WBP11, AL356753.1, UBE2G1, ENSG00000245468, ENSG00000202360, DUSP3, RAD51D, MTBP, ENSG00000267325, SLC23A1, COP1, PPM1G, ABCB10, FRMD3, AC068880.3, EFCAB6-DT, ENSG00000255517, ENSG00000260714,
FBXO4, AC106791.2, LINC01115, ENSG00000238094, LINC02265, KIT, GAPLINC, IL33R, DNAI3, AC017048.3, RPPH1, PLIN5, SNORD1B, SCAF4, CBR4, RAD23B, RAB20, MRPL17, TNNT2, PCNX1, ENSG00000176912, THBS3-AS1, ENSG00000280166, AC138932.2, ERVK3-1,
NR4A3, CROCC, GMEB1, AC133539.1, AC073508.3, YPEL3-DT, ATXN2L, LINC00847, CKAP2, PRKD3-DT, MT1H, ENSG00000179362, AC005342.1, RNF32, SNX9, MOB3A, ADAT2, LINC01629, ASCL1, TMEM41B, EHD2, AC087045.2, STOML1, RASGRP4, PTPRG,
GSTK1, IMPA2, ENSG00000249237, STIP1, AC021594.2, GLYR1, MICA-AS1, DIMT1, AL132857.1, RNU6-696P, ARHGAP15, AC007375.3, RAMACL, PGBD5, SMIM29, AC018553.2, SLC8A3, ARMCX5, GSTP1, LILRB4, PITRM1, ENSG00000260944, WDR6, ENSG00000264775, ZNF451,
PIK3CB, SUSD2, MACROD2, SLC25A22, S100A1, DLEC1, NPM2, STX12, SNAI2, ADCY5, AC018607.1, ENSG00000224366, YAP1-DT, SLC68A1, SAXO3, CACNB4, LOC105370645, KCTD20, MCMBP, LOC124903670, ENSG00000271022, AL121906.1, FAM225A, POMK, CCNT2,
UQCC4, AC093484.2, STAC, XK, HAL, CAMKK2, SPHKAP, SIRT5, MIR106B, ENSG00000270889, RBM23, DEFB116, TMEM274P, IGHV3-38, ENSG00000226604, AP2B1, ITGAE, KCNV1, AC011815.1, THAP6, LINC02583, ENSG00000219703, GALNT12, POPDC1, KPNA3,
AC010201.1, TLE5, DPY19L2P3, MIR6124, DESI2, AADAC, CCDC120, LINC01770, SNAI3-AS1, POLR1E, CHD8, CLEC18C, ENSG00000198106, MAML2, ZDHHC18, CEP63, AC107375.1, ENSG00000272853, C1QL1, KCNMB1, EDNRB, ARHGAP24, CCDC179, IQANK1, SLC38A2-AS1,
RNU6-611P, ENSG00000260441, GJC2, SEPTIN6, AC068790.9, ENSG00000205488, PRRT4, LPP, ENSG00000254536, DZIP1L, ENSG00000249209, AC034213.1, CDKN3, ENSG00000276418, CCNB2P1, HERC2, H2BC5, AC128709.3, RARG, FAM234A, MYL4, ENSG00000225401, LOC105372165, DISC1, WNT9A,
ANKRD49, ENSG00000227313, RN7SL719P, ENSG00000258101, TYSND1, BMP8B, SIGLEC15, AQP6, LINC01495, ENSG00000273269, NEMP2-DT, AP001062.1, AC121764.1, LENG9, LINC00629, ENSG00000226747, LINC01920, EPOR, EPM2A-DT, MIR618, PTPRT-DT, ARG1, MORC2, CAMK2N1, CACNA2D1,
EXOSC8, CNTNAP1, ENSG00000249740, PSME1, ENSG00000282502, LINC02275, NFATC1, ENSG00000231808, MRPS2, KIAA2013, UNCX, LINC02052, CTNNAL1, TBXT, LIN52, ENSG00000235424, ZNF521, ODF2, FAM131A, PROM1, ENSG00000259786, SLC25A4, PNMA8C, SNAPC5P1, NEK4P2,
MIR181C, GLUL, TRAPPC14, HAPSTR1, CCT5, SCUBE3, ENSG00000232431, SRF, ENSG00000251161, C1orf105, FBXO47, MRGPRE, ENSG00000177822, CUX1, HGFAC, ENSG00000234773, ENSG00000239556, SLC19A3, ENSG00000278905, RNU6-946P, LINC02908, FHIP1A, ENSG00000271888, JADE2, TFDP1,
EGF, PSAP, DGKD, CDK10, TEKT2, CDT1, SDCBP2-AS1, CBFB, ATP2B2, LOC124904686, ENSG00000253290, FADS1, WDR81, KLF17P2, PSD, LEO1, CLCNKA, CSGALNACT1, SLC66A3, SLAMF1, MINDY2, FRMD5, ARL16, RNU4-47P, TTF1,
SLC25A21, GNB1, PHAF1, CNN3, KCNA4, PTH2, AL022323.2, CTDSPL2, SRP68, CCT6A, RGMB-AS1, ENSG00000227175, ENSG00000178636, ENSG00000254974, ENSG00000256155, MIR5691, ENSG00000255427, IDH3G, ENSG00000267706, AC003982.1, AL512598.1, ZNF85, EIF4A3, ENSG00000260219, LINC01555,
ENSG00000224086, CENPT, PTCD3, MREG, ENO1, GDF15, MDS2, SCFD2, GNG12-AS1, NLRP10, LOC105374769, NIPAL2, DLGAP1-AS6, LINC02971, CCDC150, MIR5707, ENSG00000230157, LRRC51, ENSG00000259053, CDC20, BEND5, RNU6-831P, ENSG00000248626, ENSG00000278665, LAMP1,
OXSM, VNN3P, RN7SKP248, ENSG00000230385, DSC2, BMPR2, ENSG00000259685, NR5A1, RPL23AP5, SMPD2, ENSG00000227370, DNAJC6, AL161756.1, MRRF, AC020765.2, ENSG00000267532, LUZP1, DNM1, SIGLEC10, MIR548AQ, COX20, MUL1, CD55, CCDC154, NRAS,
TRAJ23, ENSG00000228082, ENSG00000273046, DEGS1, XRCC5, VRK3, H3P34, MAOB, NUP210P1, RPS18P7, ENSG00000213310, GSG1, USP25, RPS20P33, AL691403.2, CAPZA1, SCAANT1, OTULIN, ARL4C, VSTM2L, SORCS1, HOXD3, AZI2, GMDS, DVL3,
ENSG00000258086, NSRP1, AC009812.1, ENSG00000227492, ENSG00000276057, ENSG00000280163, TAC1, EP300, MSH4, COX10-DT, ENSG00000213355, GJB6, ENSG00000261487, TMEM132D-AS1, TRIM63, MOCS2, PFKP, AC127002.2, POLR1C, ZWILCH, ENSG00000274328, MGLL, CLEC3B, AC008982.2, IL22RA1,
HMGCLL1, TSC22D2, WDR33, TP53I3, RFKP3, ZFHX4-AS1, AC023790.2, RBPMS, KCNN2, ENSG00000249669, ENSG00000251298, CTSV, MIR4648, SCAT1, ENSG00000151327, RHOXF1P1, RNU5F-7P, AHI1-DT, LINC02192, RLF, ENSG00000264860, KPNA2, ANKRD34C-AS1, OASL, ZNF112,
UBC, LINC01204, ENSG00000223749, ZNF579, ENSG00000229338, ENSG00000276923, LONRF1, LINC02381, DLGAP2, SNORA37, COLCA1, ORAI2, SELPLG, SLC17A9, IFT56, CHMP4A, FMR1, PIP4K2C, MYT1, RNU4-10P, MRPS31P1, EYA3, GRAMD4, LINC01145, TAOK2,
ENSG00000259013, LOC124900217, AC116025.2, HSD17B12, SCAMP1, SPACA3, HSD17B10, ENSG00000283229, AL357078.1, ENSG00000268173, ENSG00000250247, MCPH1, GOLT1B, LOC645967, TMEM131L, AC007448.3, MAP3K10, FOLR1-AS1, DDX3X, SPEF2, KIF2A, SUMO2P16, GARS1, RN7SKP277, LINC03051,
ZNF236, SLU7, DNAJB6P5, IKBIP, ENSG00000240777, ENSG00000251484, C20orf203, DNLZ, RNU6-444P, SH2D6, LINC01474, ENSG00000221571, ZIM2, AARD, AL157831.2, FAM167A-AS1, MS4A7, TMEM267, SARS1, LINC02965, NIM1K, LOC124903398, PICALM, OTUB2, ACTA2,
ZNF668, FAM124A, PLSCR4, AL121929.2, C11orf98, MIR3664, SNRPD1, PRNP, TMPRSS4, MTIF3, AL031714.1, NKX3-2, AC025437.1, RBM22, HINFP, MRPL3, TCF7L1, TBC1D8-AS1, ETNK1, ZNF416, ENSG00000257126, MBD5, CYGB, FCGR1A, SH2D1B,
AL645608.8, LRRC8B, PCBD2, UQCRFS1-DT, HCN1, HSD11B1, ZNF22, MRAP, PCBP4, TUBGCP5, AL355482.1, TRPV6, RMI1, DHRS4, FXYD6-FXYD2, CPSF4L, SELENOTP2, FGFR2, PRR35, LINC02168, ZP1, TSNAX-DT, ENSG00000224479, ZFAS1, PLD2,
EPS15, ARMC7, SNORD115-42, KSR1, TNNC2, IFT70B, ENSG00000261804, ENSG00000246334, ENSG00000184188, PKN1, ENSG00000282097, SNX14, ANKLE1, WAPL, ENSG00000267278, ENSG00000268107, ZNF529, PPEF1, NPNT, PLAGL1, LOC101929408, TTC13, ENSG00000232063, STX16, RN7SKP169,
PIAS2, LOC441179, ENSG00000213160, BEST3, MYOCD, RMRP, ACSL4, CSTF3-DT, DDX60, LINC02366, AC016394.2, PGAM1P5, KRTAP9-8, CMTM2, SASH1, PCDHGB3, CLPTM1, TPGS2, AAMP, CHCHD7, SFT2D1, ENSG00000275294, NAV1, ANKRD2, SNURF,
ZNF559, MLLT1, MGAT4C, AL118522.1, ENSG00000256159, ENSG00000235021, LOC124900285, NUP205, PDK2, ENSG00000278987, CEACAMP7, TDRD7, STX11, SNX5, ENSG00000229599, ZNF320, VILL, MIP, STPG3, RPS21P5, LINC01347, RN7SL371P, EEPD1, ENSG00000218617, HELT,
RPS6KA3, SLC25A44, SMPD4P1, TFB1M, PSMD2, CATIP-AS1, ENSG00000260455, CHIT1, SYCP2L, EVI2A, AC093732.2, AL031666.3, FAM174B, MFHAS1, BRAT1, ENSG00000254906, ITGB8, RN7SKP177, PCSK2, MIR3621, ENSG00000267986, RASL10A, ZCCHC7, AC124276.1, LOC100422497,
LINC02282, FREM3, ENSG00000256646, MTMR12, RIC8A, ENSG00000259775, BRF2, ENSG00000257476, RAB22A, LINC01559, RPGRIP1, AC009487.1, THAP10, ULK1, PRPS2, MAP1LC3B, MIR942, GLDC, ENSG00000233275, LINC02524, GRK6, RYR2, TEX12, COG1, JMJD7,
BCAN, KIF27, RPL37A, VIP, ENSG00000258967, AC009486.1, ENSG00000213172, RN7SL653P, LOC105374901, GRB2, ENSG00000181222, DROSHA, AMMECR1L, SPP2, RPL7P50, ENSG00000237864, UGT8, CHTF18, TSPOAP1-AS1, ENO4, BRSK2, AL645939.4, B3GALT5, H4C11, SHH,
ALPL, CYP1B1, LINC01550, LINC02704, ADTRP, ENSG00000256966, MYCNUT, H2AC15, ENSG00000257649, TDO2, CZIB-DT, NME6, ENSG00000258256, IFT20, PHLDA1, LINC00635, ENSG00000271526, PTPN7, CES2, RFFL, RB1-DT, ZNF321P, HMGB1P35, DNAH6, ANOS1,
PALM2AKAP2, HERPUD2, ARGLU1, KIAA0319, NALF1, ARMH1, AL450344.3, FGD1, AMN1-AS1, CIMIP5, CPB2-AS1, LINC02851, BORCS6, ENSG00000280186, UFD1-AS1, PPP1R18, PALLD, ENSG00000278013, CDH10, PIGM, ENSG00000228175, MSC, LEPROT, DICER1, SELENOS,
RHBDF2, ENSG00000257818, SMOC2, MIR584, NUPR1, LINC03126, ELAC2, ENSG00000266865, LRP10, DES, NSMAF, AC009831.1, HEATR5A, SYNJ1, ZC2HC1C, AC079313.2, EXT1, ENSG00000240063, ENSG00000259532, CNPY2, HMX3, PKP4, KANK1-AS1, CR1L, MIPOL1,
RPS24, LINC01800, GGA3, LOC105372126, KLRG1, LEKR1, SIRT1, LYPD6B, ENSG00000273272, ENSG00000234142, EPC1-AS1, DLGAP4-AS1, AKAP11, GPR18, ADAM3A, UQCC5, ZNF749, SMARCAD1-DT, PTRHD1, CHI3L1, RAB36, UGGT1, AK2, AC007349.2, STPG4,
YTHDC2, DNAAF9, LINC01303, ADAM32, LOC124900193, ENSG00000237854, ENSG00000234026, FNDC10, RELB, ENSG00000280247, AC009487.3, LINC01973, AL050343.2, ERBB2, ENSG00000263585, C8orf33, LINC00867, APOLD1, ENSG00000271040, CHORDC1, RGS20, PRORSD1P, SOX9, ENSG00000279889, COL6A1,
B3GAT2, SOHLH2, ENSG00000243349, KHDRBS3, RASGRF2, RNU6-842P, SNORD13P3, PPP1R27, CTDSPL, MYB, DGAT2-DT, HABP2, CNOT4, COG5, DYNLT5, AC128709.1, FAM89B, PLEKHA2, KCTD5, NARS1, MAP1S, UGT2B4, ETHE1, ENSG00000224321, MIR100HG,
ENSG00000264093, RPP30, ZNF175, OR5S1P, AC004895.1, PPIA, XYLT1, SNORA57, PLPP6, NNAT, CCDC148, MIR4281, SLC22A17, ENSG00000229723, PENK, RASAL2, MERTK, AC025287.2, GPR137C, AC004828.1, TPM4, RNU6-397P, OBI1-AS1, HIBADH, GPD1L,
ATXN1L, ZFP2, MYLK, DGAT2L6, ARHGDIB, GXYLT2, AP001972.4, IL12A, CBARP, ATP6V1H, ENSG00000279422, ENSG00000281760, MSANTD1, ENSG00000237074, CU104787.1, ITGA11, ENSG00000266302, PITPNC1, PPRC1, TMEM126A, TMCO4, ENSG00000259466, TTLL11, CARD19, NUP210L,
ABCG4, ZBED3-AS1, MYO9B, ENSG00000224277, PPP2R3A, AC121338.1, ENSG00000228404, RAB25, CGREF1, HCN2, SLC41A3, THAP4, TMEM186, GRB14, PPM1E, FGFBP3, LLPH-DT, AC023403.1, PLEKHG3, AL732292.2, STX18-AS1, ENSG00000258620, POGLUT1, PRECSIT, KCNE4,
RHCE, EED, PRICKLE3, EMD, AC012615.4, CCDC60, TOM1L2, AC008667.4, ITPKA, PSD2-AS1, ENSG00000151611, KIAA2012, POLR2H, OR7E94P, AC012508.2, HYLS1, ATP6V1D, INPP5F, CYB561D1, GOLGA1, FAR2, FIS1, DNAJC7, RNA5S12, LOC105374235,
PIK3R5-DT, TRBV8-1, PTPDC1, ENSG00000267125, TMED4, ENSG00000257497, DEMA1, EXD1, LOC105370792, RPS13P4, MASP1, TSSK6, ENSG00000260572, RNF141, RNU6-332P, ENSG00000248751, ADAMTS4, TRAPPC5, ADAMTS18, CYP8B1, SPATA18, EYA2-AS1, DPY19L2P1, VPS33B-DT, ENSG00000257052,
ENSG00000258051, ENSG00000226933, TMEM135, ENSG00000230612, AC013394.1, UBL3, PBRM1, ENSG00000276991, ENSG00000236762, SLC51A, SCARF1, HSD17B6, ENSG00000278993, ENSG00000280113, APLNR, TUT1, INAFM1, ENSG00000264630, RNU4-9P, TSSC2, LOC101927259, ENSG00000272298, FAM120B, KCNB2, SYS1-DBNDD2,
LSAMP, AL352984.1, AC009133.2, POMP, DRD2, TCEANC2, FAF1, AL160408.2, AC002310.4, ZNF232, MT-ND6, CCDC110, RN7SL318P, RADX, LSM1, PGAM1, DBR1, SOD2, DNAH14, ENSG00000105889, HLA-DQB1, AHI1, ADH1C, SLC20A1, DGAT2,
MPPE1, ENSG00000228776, PRELP, PPP1R2, SMIM13, ADAM28, DFFB, ACAA1, CLECL1P, ENSG00000234350, ITGA9, ZNF236-DT, TWSG1-DT, ANXA8, SLC6A12, PHF13, TMC7, MIR6126, AC008991.1, RASA4, ENSG00000283515, WNT6, ENSG00000278404, LOC107984010, PLEKHA8P1,
ENSG00000231937, CAPRIN2, LRRTM4, ITGB4, CYTH1, AGT, MIR4500HG, AC005307.1, GP2, GUSBP5, ALKBH2, ENSG00000275069, AC092436.3, SQLE-DT, LMTK1, ENSG00000220949, DIRAS3, TMEM191C, GLS, KEAP1, ZBTB43, DCPH1, TMX1, ENSG00000274836, ENSG00000283549,
PRPF8, ENSG00000274430, CA10, E2F5, CCDC83, VPS9D1, AC113391.2, ENSG00000263917, PELI3, PFKFB3-AS1, C17orf113, NKIRAS1, LINC02389, FURIN, ZNF419, SMG8, TESMIN, FAM114A1, BOK, ENSG00000236257, BTN2A3P, FAM167B, SGSM2, MIR1915HG, PNISR,
NXF1, GRAMD1C, AC090617.2, C1orf52, RPAP2, DOCK2, ENSG00000204352, ENSG00000226390, ICAM5, EIF3A, MAGI1, AL357673.2, FERD3L, RUFY4, LPAR6, RYR1, LOC101926907, MIR378A, WDR93, PLCB3, NCF4-AS1, AC091173.1, CACNA1B, GAS2L1, CDKN2B-AS1,
SLC44A4, TRBC2, LBX2-AS1, AL049651.2, ENSG00000225885, ZNRF2, ENSG00000272053, TATDN1, CEACAM19, PRDM8-AS1, PSCA, ENSG00000215146, AC022469.2, MAP1LC3A, AC009720.1, SPICE1, ALG1L10P, DBI, HMGB3, BCKDHB, ID4, TUB, PGM5, LOC105370947, AC233992.3,
PRH1-PRR4, AP001922.6, TEX22, MIR4706, PUM3, EPCAM, ENSG00000251405, ENSG00000245552, WAC, ENSG00000259003, GAB3, PIWIL4-AS1, PIGR, SAP130, AC004877.1, ENSG00000224916, LOC124902101, C10orf53, POLR2K, MCM5, LPA, KRABD3, BCR, GPRC5D-AS1, AC008652.1,
SNORD42B, IBTK, SLC22A11, SNORD14B, ARHGEF37, PLPP5, EMX2OS, ENSG00000232022, MTCL1, SLC12A9-AS1, COLEC12, HNRNPAB, RPS8P1, ENSG00000234800, L2HGDH, ENSG00000245281, ENSG00000253415, ENSG00000272146, SCN1B, MEX3C, PJVK, CMYA5, ENSG00000259593, CCDC117, ENSG00000278954,
GOT1, CCNA2, TMEFF2, BAD, ART5, AC099541.1, KLHL11, GLS2, EGFL8, MIR3978, KLHL27, ENSG00000183674, MYD88, LOC100421173, FSD1L, RNU4-86P, AL139099.4, AL035701.1, TUBE1, MANSC1, PPIE, CIROZ, AL592166.1, ZSCAN30, COPS9,
MIR9-3HG, LAMC3, MIR1266, PIP4K2B, ZMYM3, IRF2-DT, RAP1B, ENSG00000230500, ENSG00000232208, ARFIP2, UBE2D3, H1-2, RNASE4, TSPYL4, CCNO, HLA-B, ENSG00000231933, E4F1, KCNIP1, HAVCR2, MAD1L1, XYLT2, NLK, TENT2, LINC02608,
AP001476.2, RAB17-DT, LRTM1, TCAP, PRPF40A, OPA3, TMEM255B, ENSG00000254791, CSTF3, SLC2A13, LENG8-AS1, RAB3IL1, C12orf56, AL354707.1, OPTN, TAL1, HDAC4, ENSG00000244653, AC006116.9, ENSG00000237415, ACSBG2, GTF3C1, MRS2, TNRC6A, ENSG00000231909,
MCRIP2P2, LOC124900306, ZNF271P, ENSG00000225185, HNRNPA1, CES3, PPP2R2A, C19orf84, ENSG00000279747, BUB3, ZSCAN32, SMIM7, ENSG00000245904, ENSG00000229276, DLGAP4, AP004609.3, KIAA0040, RPL8P5, LINC02068, GRASLND, MIR3663, CCN3, ENSG00000214286, SETD5, CTXN2,
RBM4, ALDH7A1, LOC124902923, COL18A1-AS2, SYT12, ARHGAP42, ENSG00000232480, ZNF641, ENSG00000231612, AC064874.1, POLR2J2, ATXN2, PEX5L-AS2, CYCS, GFOD1, AC008622.2, RHOA, BBS9, FBXO34-AS1, ENSG00000264066, TRPM2, AC048383.1, GCGR, AP002856.3, SLCO3A1,
LOC100130612, ETNK1-DT, ENSG00000225442, RN7SKP8, CPNE4, ENSG00000219159, PSG11, ENSG00000249189, AP001271.1, SNORA71E, ENSG00000241529, ACLY, NR4A1, PIGQ, NUDT18, PSPC1, COPG1, PLPP7, SAA1, PLCXD2, CAMK2G, SPINDOC, LOC124900414, ENSG00000214111, CFAP206,
ENSG00000262920, NAP1L4, KANSL3, KCNH1, SNRPA, ENSG00000239969, MLX, SAMD12, VGLL2, MYL9, RC3H1, PAN3, ASNS, ENSG00000280401, NDUFAF4, LRRC8E, AC027682.3, BAIAP2, PART1, VPS13D, RNA5SP321, RAB11FIP5, HMGCS2, BLTP2, NKG7,
RPL7AP37, ALPK3, GRK3, RPL32P1, TBX15, C1orf35, LOC124903037, CRY2, DHCR7-DT, DDX10, RRP12, SH2D3C, KCNK4, NUCB1, AF131216.4, TUG1, CUL9, GFRA2, AC020922.4, THOP1, ZEB1-AS1, MIR5579, SLC11A1, CPNE9, ENSG00000237158,
TBILA, S100Z, MYO1A, TYW5, TANC1, LINC02356, ENSG00000279407, CADM1, FBXO33, RPS6KB2, UBE2Z, CYP46A1, PGAP1, MIR4739, HIPK1-AS1, MITF, ZNF615, RNU6ATAC, TERF2, SSC4D, AC009133.3, AL683887.1, ZNF600, AC011731.1, LINC01679,
FCN2, PLAC9, H2AL3, LYPLAL1, ENSG00000278333, MAP2K6, AC104389.2, AC006581.2, ENSG00000281010, TERC, CACNA2D4, KIF18A, LAMTOR3, EIF3K, LOC105374428, SPRYD4, JUP, CYP2E1, AC092720.1, POLR2I, MT-TA, PUS1, BAMBI, AC122710.1, RRS1-DT,
PLEKHF1, AC007922.1, SKA1, LINC00114, ENSG00000270842, AC008966.2, ENSG00000226853, HLTF-AS1, DRG2, PIRT, METTL15, GCC1, MT-RNR2, ZDHHC22, KLC1, CPAP, AZGP1, HNRNPH1P1, PSTPIP1, SLIT3, LARGE1, UPF1, SAV1, ZNF491, OTUD7A,
ENSG00000237517, LOC124900558, ZFAND5, ENSG00000260702, ZNF732, ENSG00000223797, ENSG00000279637, ENSG00000229694, SERPINB2, AC004637.1, DTX1, RAB5IF, CEP170, ZGLP1, RPL15, CEPT1, LOC124909376, RPL19, LOC124904048, ZCCHC8, NOTCH3, LOC107986494, AC242842.1, IL10RB, SLC17A2,
DSP-AS1, TFF1, ENSG00000270069, SETD1B, KU-MEL-3, BIRC7, ENSG00000226193, AC097532.2, ENSG00000204121, NT5C3A, LOC105374308, OPRD1, TMPRSS5, ENSG00000256167, PCCA, ERCC8, AC139493.2, ENSG00000258636, RN7SL178P, CLUHP3, MRI1, SIPA1L3, SLC52A3, DACH2, HLA-DOA,
VPS13B, MIGA1, IFT70A, PPM1J, AL031848.2, MS4A13, ARHGDIA, CCR6, MYL5, ENSG00000225156, ENSG00000226243, TSC22D1, LRIG3, ENSG00000229559, GNPTAB, ENSG00000272556, RPS13P8, MIR3667HG, RN7SL672P, TSEN54, LINC02218, AANAT, ENSG00000230161, HCCS, ENSG00000230832,
DDA1, ADAP1, AC026803.2, COPS5, CFAP20DC-AS1, LRRC58, GAR1, RNF2, AC006055.1, ADAMTS3, LINC02133, AP000692.2, ENSG00000254638, ARMH3, LAMP3, H4C1, EYA4, ENSG00000251682, AP001208.1, ENSG00000232265, ACYP2, AKAP19, ENSG00000256943, COQ4, LINC03146,
FZD8, RAE1, AC009139.1, SCN2B, SERTAD2, FOSL2, LRMDA, TWF2-DT, LOC124900562, ATP11A, YWHAH, RN7SL43P, ENSG00000265179, NGF-AS1, LOC124903750, CDX2, SLC2A10, SCYL2P1, APOM, MEF2C-AS1, EXOSC10, AC096920.1, ENSG00000227775, INTS1, AF067845.5,
HERC1, LINC00484, ENSG00000227589, MT-TI, ENSG00000231424, STAB1, SLC1A1, DSTN, NOL9, FBXO2, FLII, OR7C2, MIR3150BHG, LINC02728, PLPBP, C21orf91, SMN2, APOH, LINC00323, AC068790.6, FMO4, B4GALNT2P1, SAMD9, ZNF628, NT5C3B,
RPS6KB1, TTC39A-AS1, TNFAIP8, STRN3, PIM3, P4HA3, CXXC1P1, LOC124904542, LAMA5, ENSG00000188002, ENSG00000227540, MIR6504, AC104119.1, ZNF354C, RNU6-1211P, ATE1, RCC2-AS1, IQCH, AL031674.1, MAP4K3, FOXD3, SDHD, ENSG00000266304, ENSG00000220871, ENSG00000229068,
LOC105373352, MIR3945HG, ENSG00000279095, AC009407.1, ENSG00000255370, LOC388282, DNPEP-AS1, TRDV3, HDAC11, NAXE, LRRC14, RNU7-160P, POPDC3, C16orf95, AC010139.1, GNAI3, C8orf82, CCDC112, ENSG00000232117, PEX26, LINC01275, AC068385.1, AUTS2, RNU6-821P, CDKN1B,
DBNDD2, TMPRSS3, TMPRSS7, GUK1, EIF3M, AC004870.2, C8orf48, ZBTB7B, LINC02072, AC016831.1, CHD1L, ZNF311, TBATA, CDK5R1, SAP30-DT, PRDM9, CCDC178, AC104564.3, ST6GALNAC1, STIM1-AS1, ENSG00000279281, SFRP1, TSPAN9, AP005273.1, RPL12P12,
HYKK, ENSG00000234535, LINC01108, ODF1, PSME4, CCDC40, FBXL7, SERINC3, CHST15, PROX1, MIR3147, ENSG00000231369, ATP5MG, PNPLA7, BOC, AC026316.2, WWC3, SBDS, ENSG00000186448, ENSG00000267142, ANKRD11-DT, ENSG00000230866, SEMA6C, ENSG00000259171, LCN8,
HSPB1, MIGA2, SGCE, GNPTG, PPP4R3A, ENSG00000253100, ENSG00000279993, RNLS, CTNNBL1, RNU1-47P, C2CD4D, MYSM1, SNAP25, BEX4, FKBP5, MIR5683, FECH, DCDC2B, MIR372, PCED1A, MPHOSPH9, EME2, IQCM, SRFBP1, MAP4,
SLC2A4, LFNG, VARS2, KATNB1, USF2, Z93241.1, ITIH4, CDHR1, ENSG00000260774, MIR7853, CENPQ, AKR1E2, NEDD8, AC231533.1, BCL2L12, SLC33A2, snoZ196, ENSG00000233639, ENSG00000254433, ENSG00000233730, NIFK-AS1, NUS1, WASHC5, AC135782.3, GRM3,
ADGRL1, LINC00561, LRP11-AS1, INVS, HMGXB3, AOX2P, OGFOD2, LOC124900632, ENSG00000241532, TRBJ2-6, MORF4L1, SLC71A1, AC100835.1, TM2D3, ATP11C, TIMM13, ENSG00000279446, CREBRF, HACE1, ENSG00000259747, IST1, NUCB1-AS1, ENSG00000277466, INSM2, LINC00261,
LRRIQ1, ENSG00000253810, TNFAIP3, BAG6, LINC00552, ENSG00000269032, PELI1, ENSG00000259164, IGLC1, ADAMTS7P4, CLBA1, ENSG00000277129, RCSD1, PIN1-DT, RNU6-951P, LOC105379327, CCZ1P1, SPMIP5, SMARCB1, ENSG00000235497, KCNQ3, ARHGEF4, MORN1, P2RY11, ENSG00000272205,
ENSG00000253181, TEX14BP, NOVA2, ENSG00000279015, VWA8-AS1, MAPT, SLC25A35, MIR181A2HG, CENPH, LOC105371824, RNF167, LINC02542, CYCSP55, INTS5, LETMD1, ENSG00000269859, ZNF454, AXL, HOTAIR, AL133232.1, MED21, NUSAP1, ENSG00000254929, GABRA5, SH3GL2,
LINC01169, TOR4A, EOMES, ENSG00000261574, CXCR3, SNHG12, SERPINE2, WDFY1, HPSE2, GAL3ST4, IPO7, ENSG00000278451, ENSG00000281641, HSPB6, ACVR1B, UGT3A2, AC113391.1, MAP3K20, SLC9A9, RGMA, TNFRSF1B, KRT15, RNA5SP158, MTND3P1, BPIFB4,
AC242988.1, PHETA1, ENSG00000261130, IQCF2, G6PC2, RNU6-1248P, RPL8, MIR3650, PAX6, LOC101929494, BBS12, GARIN1B, MIR1289-1, KLF10, ZNF180, ADAMTS7P1, KIAA1549, RAP1GAP, AC012065.1, ENSG00000228903, ADGRG1, ENSG00000257191, FASTKD5, ENSG00000255401, AC117394.2,
ENSG00000223928, AL121583.1, LINC01565, PDE2A, ZNF383, ENSG00000243300, GBX2, BUD31, ENSG00000271200, ENSG00000276685, ENSG00000133808, LOC105375924, KAT5, SRCAP, MIR4639, QPCT, AC106799.1, Metazoa_SRP, HPX, CDH23-AS1, MIR34B, ENSG00000277941, MCM6, XPNPEP2, COX6A1,
KCNMB4, NUP93-DT, MOB3C, ENSG00000267604, AC010542.5, SCN8A, SNX29, NMRK1, RNF157-AS1, CTNNA2, ACTR8, TRBJ2-5, LDOC1, LINC00463, AC009088.3, ENSG00000254610, ENSG00000253379, ENSG00000279462, ENSG00000223791, C8orf34-AS1, TBXA2R, CCDC34, AL390860.1, POC1B-GALNT4, MIR8059,
ROM1, SYSRN, POGLUT3, SLC15A3, DPT, CHPF2, ENSG00000267827, ENSG00000249888, ZNF826P, GGCX, ENSG00000225742, PDE1C, AL359643.2, ENSG00000268400, ENSG00000230428, SGPP1, WDR74, TFE3, ENSG00000256262, JMJD4P1, DRGX, ANKFY1, AP000777.2, FAM8A1, ENSG00000267168,
HCAR1, TPRN, ENSG00000267395, ARNT, GLIPR1L2, SLC4A1, NSG1, AC099681.2, SNCA-AS1, IQGAP2, AL161668.1, ENSG00000243280, TMEM26, RPL15P13, ADGB-DT, KAZALD1, ENSG00000255182, ENSG00000279591, FAM120AOS, ENSG00000260249, MIR3178, ENSG00000274396, ENSG00000230555, LMNB1, LOC115308161,
ENSG00000255581, RNU2-34P, ENSG00000263307, ENSG00000250244, C4orf46, YAF2, ENSG00000236751, ENSG00000253477, IFITM10, LIX1L, CIBAR1-DT, AC137579.1, C7orf33, ENSG00000198948, ENSG00000279753, CYP2U1-AS1, GS1-24F4.2, ENSG00000231231, LINC02623, ENSG00000254140, ZMAT5, HGSNAT, ENSG00000236677, ZNF420, EXOC5P1,
UBE2R2, MSANTD3, FARS2, UBL7, PTGES2, RNU6-541P, PMS1, CARD11, LILRA4, RN7SKP299, TBCB, NUGGC, MED4, SNORD116-3, ZBTB33, LINC00589, PDF, ANAPC16, MAN1B1-DT, SYN3, ENSG00000269546, NR2F1, NDUFA1, ENSG00000262408, FUCA2,
TICAM2, C1orf74, TMEM176B, RASGRF1, ENSG00000256044, BMP2, AC002470.1, RNU2-37P, COLEC10, MUC3A, ENSG00000268729, AP000894.3, MIR3939, ANXA4, OSTC, PKD1-AS1, DOLPP1, RAB1B, A2M-AS1, SMIM14, MIR3189, LINC02909, C5orf24, SLC26A2, ZNF221,
LINC02476, ZNF426, ENSG00000217447, ENSG00000224579, TMEM125, AURKB, AC012615.5, AL162412.1, ZNF132, CCDC9, ENSG00000253615, KLHDC4, RNU6-1137P, ENSG00000253720, SCN9A, RBP4, ENSG00000225511, RAPH1, ENSG00000276490, AC053503.5, CDYL, ENSG00000261410, RAET1E, COX18, CDKL4,
ENSG00000223508, ENSG00000257512, RAX, SYDE2, PREPL, ENSG00000252868, RPS6KL1, POMT1, CIDEA, ENSG00000230039, DAZAP1, ACVR2B-AS1, ZNF878, LINC00303, AC099343.2, CYP4F8, TRAPPC8, C5orf15, ENSG00000141858, ENSG00000280050, MAGEB2, TEX9, DRC3, ZNF14, MIR3155A,
LOC107985433, AL355297.3, SERPINA5, TMEM9B, ENSG00000246250, ENSG00000250357, DONSON, SBNO1, PHIP, AC090260.1, RFNG, RHOQ, AEN, ENSG00000237669, ENSG00000268957, SLC18A1, ENSG00000283162, RPL7P3, CHMP7, LINC02492, DEPDC7, ELAVL3, UBA3, ALYREF, GLI4,
TGIF2-RAB5IF, LINC02870, CIR1P3, ENSG00000223813, PCID2, AC022706.1, CCDC175, RNU2-2, SIRT7, NPAS1, POLH, GPAT3, CMAS, ORMDL1, PCNX4, NUDT17, CYP2C9, KIAA1586, DLK1, VN2R10P, EFL1, CDH22, TLX2, LOC100505774, DUSP2,
ADAMTS5, GABRE, AC067969.2, LOC124904039, AC020661.4, EBP, AC007463.1, SPO11, PGAP6, RMC1, ENSG00000253552, ENSG00000236380, SRSF8, ENSG00000255439, USP7-AS1, AC245452.5, KDSR-DT, AF107885.2, CHST7, NDUFA6-DT, SLC26A6, TASL, TRPC1, MTNAP1P1, MOSPD3,
OSM, CERS4, TESK2, TMEM268, AC018653.1, KRT83, MYZAP, RALB, CEP43, LOC100507053, CD48, LVRN, AKR1B15, RPL11, AC009065.7, ENSG00000277718, IL33, YIPF7, ENSG00000253798, ENSG00000253882, AC079949.1, ADAMTS7, AC073321.1, IL15RA, ENSG00000215283,
MIR345, ABCC9, ENSG00000231417, ENSG00000280359, ENSG00000269014, C1orf122, GSTO3P, CEP78, ENSG00000219085, FMC1-LUC7L2, ENSG00000280351, AC130404.1, AC104521.1, RETREG2, AL139383.1, PDE7B-AS1, NENF, AASDHPPT, ENSG00000255508, MIR600HG, AC109322.1, YIPF4, SH3YL1, PKP3, PPP1R21,
INTS12, TRBV28, CXXC4-AS1, LOC105376944, RN7SKP103, PKIG, LRRC25, GPR146, HAUS3, LOC101927702, NOL8, ENTR1, MED29, PRR7, PDHB, IKBKB, ROR1-AS1, DCLRE1B, ENSG00000229421, AC013403.2, RARA, OR8B6P, RIC1, SNORA16A, AP001178.1,
RPL24, FAM120C, AC048387.1, C1R, TMEM61, AC105105.1, MARK2, TCIRG1, SLC4A1AP, AC023509.3, SLC25A26, MTERF3, SNRNP48, BARD1, PRR36, ENSG00000277572, MED26, NID2, GREB1L-DT, CYP2U1, ENSG00000279005, NRK, AL356414.1, ZNF230, MTERF4,
AHCYL1, HLA-H, PSMB8-AS1, DIP2A, ENSG00000248491, ENSG00000240524, RPS14, AC083900.1, MYCT1, MIR4251, BCL11B, RAB6D, NUDT7, TIAM1, TRAV20, CLSTN2, SLC25A47, GHR, ENSG00000230339, RNU6-1, MIR4681, PDPK1, SLC7A6OS, EPHB4, UBE2E1,
AC011601.1, IL5, MOSPD1, CD8B2, RNU6-501P, PARP16, RNF150, AC108693.2, ENSG00000281348, ENSG00000258658, SLFN12L, UBE2L6, RNU6-884P, NEUROG1, PPARG, MIR23A, ZSCAN5A, ENSG00000270435, TCEAL1, ENSG00000279713, AL161645.1, TMEM167A, XPO1, RNU6-2, LINC01444,
CNTD1, BTF3, COPS7A, LRPPRC, TRIM9, AC245052.1, RSL24D1, MTMR1, EEIG2, SOCS1, ENSG00000227227, AP003119.3, AC008686.1, AC108681.1, SOX2, AC092920.1, PPP1R9A, ZNF511, ENSG00000267299, MS4A10, HAPLN3, AC026741.1, MBNL2, ZNF701, SSX1,
TRAV8-3, ELAVL2, PITPNA, PRICKLE2, AC079612.2, LIG1, PRKN, NOMO2, VMA12, SLN, ZMYND19, CSE1L, STX19, ENSG00000232259, TEAD2, LOC105377134, RPL26L1-AS1, CFLAR-AS1, LOC102724135, ALDH2, PDCD6, CACFD1, OPN4, AP001107.5, SNCA,
ZIC4, AC027045.2, ST13, TIMM10B, GPR107, GPR87, VAMP7, SHLD1, LY6K, SPTBN4, AL137027.1, KMT2D, GZF1, MLPH, RSPH1-DT, ZNF787, DNAL4, TIMM9, MYH7B, ENSG00000229751, ENSG00000268157, CLDN10, ACBD7, GOLGA8A, RN7SL480P,
ASIC3, GPN3, PSME2P3, AC027763.2, SNORD50B, PRDM16-DT, RASAL3, STAG3L3, AGBL5-AS1, LOC107985579, MTND5P11, ANKEF1, PPIAP36, LMO7, PDGFA-DT, TSR3, ENSG00000279391, AL359764.1, ENSG00000230061, AC006483.2, UBE2D1, NECTIN1, ENSG00000278330, ABHD4, TAF4B,
EIF1AY, CCNDBP1, MIR505, AP1S1, ENSG00000225510, SLC17A3, BID, KCTD4, ENSG00000234699, LINC01399, TGM4, ENSG00000258285, KLHL20, MAPKAPK2, AL451069.2, ENSG00000227634, ENSG00000197099, MYH10, IRF3, ENSG00000230310, IGHD5-12, WSB1, ENSG00000269181, ENSG00000182621, ENSG00000260870,
LINC02620, ENSG00000234177, IL10RA, ATP1A3, GABARAPL2, NFE2L3, PLCE1-AS2, MYO18B, FMR1NB, PRR3, SNX30, ZNF583, KRT73, NPAS4, LRRC8A, TUBAP14, PMS2CL, ENSG00000255465, LINC02891, CILK1, RPS12P29, IGHJ3, POT1, SCO2, ENSG00000229922,
AC006115.1, RIPK3, ENSG00000267764, GMPPA, H3P41, ENSG00000271002, GPR26, RN7SL592P, AC008522.1, ENSG00000271377, ENSG00000257228, ERICH3, MARCHF10-DT, NECTIN3, RRS1, ENSG00000279126, AC004817.2, AC008993.3
